Transcription factor: KCNH2 (potassium voltage-gated channel subfamily H member 2)
Organism: Homo sapiens
Source: TFLink, small- and large-scale evidence (part 2 of 4)

Targets, continued:
EFHC1, EFHC2, EFHD1, EFHD2, EFL1, EFNA1, EFNA2, EFNA3, EFNA4, EFNA5, EFNB1, EFNB2, EFNB3, EFR3A, EFR3B, EFS, EFTUD2, EGF, EGFL6, EGFL7, EGFLAM, EGFR, EGLN1, EGLN2, EGR1,
EGR3, EGR4, EHBP1, EHBP1L1, EHD1, EHD2, EHD3, EHD4, EHHADH, EHMT1, EI24, EID1, EID2, EID2B, EID3, EIF1, EIF1AD, EIF1AX, EIF1AY, EIF1B, EIF2A, EIF2AK1, EIF2AK2, EIF2AK3, EIF2AK4,
EIF2B1, EIF2B2, EIF2B3, EIF2B4, EIF2B5, EIF2D, EIF2S1, EIF2S2, EIF2S3, EIF3A, EIF3B, EIF3D, EIF3G, EIF3H, EIF3I, EIF3J, EIF3K, EIF3M, EIF4A1, EIF4A2, EIF4A3, EIF4B, EIF4E, EIF4E1B, EIF4E3,
EIF4EBP1, EIF4EBP2, EIF4EBP3, EIF4ENIF1, EIF4G1, EIF4G2, EIF4G3, EIF4H, EIF5, EIF5A, EIF5A2, EIF5B, EIF6, EIPR1, ELAC1, ELAC2, ELAPOR1, ELAPOR2, ELAVL1, ELAVL2, ELAVL3, ELAVL4, ELF1, ELF2, ELF4,
ELFN2, ELK1, ELK3, ELK4, ELL, ELL2, ELL3, ELMO3, ELMOD1, ELMOD2, ELMOD3, ELN, ELOA, ELOB, ELOC, ELOF1, ELOVL1, ELOVL2, ELOVL3, ELOVL4, ELOVL5, ELOVL6, ELOVL7, ELP1, ELP2,
ELP4, ELP5, ELP6, ELSPBP1, EMC1, EMC10, EMC2, EMC3, EMC4, EMC6, EMC7, EMC8, EMC9, EMCN, EMD, EME1, EME2, EMG1, EMID1, EMILIN1, EMILIN2, EMILIN3, EML1, EML2, EML3,
EML4, EML5, EML6, EMP1, EMP2, EMP3, EMSY, EMX1, EMX2, EN1, EN2, ENAH, ENAM, ENC1, ENDOD1, ENDOG, ENDOV, ENG, ENGASE, ENHO, ENKD1, ENKUR, ENO1, ENO3, ENO4,
ENOPH1, ENOSF1, ENOX1, ENOX2, ENPP1, ENPP2, ENPP3, ENPP4, ENPP5, ENPP7, ENSA, ENTHD1, ENTPD2, ENTPD3, ENTPD4, ENTPD5, ENTPD6, ENTPD7, ENTPD8, ENTR1, ENTREP1, ENY2, EOGT, EOLA1, EOLA2,
EP300, EP400, EP400P1, EPB41, EPB41L1, EPB41L2, EPB41L3, EPB41L4A, EPB41L4B, EPB41L5, EPC1, EPC2, EPCAM, EPDR1, EPG5, EPGN, EPHA1, EPHA10, EPHA2, EPHA3, EPHA4, EPHA5, EPHA6, EPHA7, EPHA8,
EPHB1, EPHB2, EPHB3, EPHB4, EPHX1, EPHX2, EPHX3, EPHX4, EPM2A, EPM2AIP1, EPN1, EPN3, EPO, EPOR, EPPK1, EPRS1, EPS15, EPS15L1, EPS8, EPS8L2, EPSTI1, ERAL1, ERAP1, ERAP2, ERAS,
ERBB2, ERBB4, ERBIN, ERC1, ERC2, ERCC1, ERCC2, ERCC3, ERCC4, ERCC6, ERCC6L, ERCC6L2, ERCC8, EREG, ERF, ERFE, ERFL, ERG, ERG28, ERGIC1, ERGIC2, ERGIC3, ERH, ERI2, ERI3,
ERICH2, ERICH3, ERICH5, ERICH6, ERICH6B, ERLEC1, ERLIN2, ERLN, ERMAP, ERMN, ERMP1, ERN1, ERO1A, ERO1B, ERP27, ERP29, ERP44, ERRFI1, ERV3-1, ERVFRD-1, ERVK3-1, ERVMER34-1, ESAM, ESCO1, ESD,
ESF1, ESM1, ESPL1, ESPN, ESPNL, ESR2, ESRP1, ESRP2, ESRRA, ESRRB, ESRRG, ESS2, ESYT1, ESYT2, ESYT3, ETAA1, ETDC, ETF1, ETFA, ETFB, ETFDH, ETFRF1, ETHE1, ETNK1, ETNK2,
ETNPPL, ETS2, ETV1, ETV2, ETV3, ETV3L, ETV5, ETV6, ETV7, EVA1B, EVA1C, EVC, EVC2, EVI2A, EVI2B, EVI5, EVI5L, EVL, EVPL, EVPLL, EWSR1, EXD1, EXD2, EXD3, EXO1,
EXO5, EXOC1, EXOC1L, EXOC2, EXOC3, EXOC3L1, EXOC3L2, EXOC4, EXOC5, EXOC6B, EXOC7, EXOC8, EXOSC1, EXOSC10, EXOSC2, EXOSC3, EXOSC4, EXOSC5, EXOSC6, EXOSC9, EXPH5, EXT1, EXT2, EXTL1, EXTL2,
EYA2, EYA3, EZH1, EZH2, EZHIP, EZR, F11R, F12, F13A1, F2, F2R, F2RL1, F2RL2, F2RL3, F3, F5, F8, FA2H, FAABTP, FAAH, FAAH2, FAAP100, FAAP20, FAAP24, FABP5,
FABP6, FABP9, FADD, FADS1, FADS2, FADS3, FADS6, FAF1, FAF2, FAH, FAHD1, FAHD2A, FAIM, FAIM2, FAM107A, FAM110A, FAM110B, FAM110C, FAM110D, FAM111A, FAM111B, FAM114A1, FAM114A2, FAM117A, FAM117B,
FAM120A, FAM120A2P, FAM120AOS, FAM120C, FAM124A, FAM124B, FAM131A, FAM131B, FAM131C, FAM133A, FAM133B, FAM135A, FAM135B, FAM13A, FAM13C, FAM149A, FAM149B1, FAM151B, FAM156A, FAM161A, FAM161B, FAM162A, FAM162B, FAM163A, FAM163B,
FAM168A, FAM168B, FAM169A, FAM170B, FAM171A1, FAM171A2, FAM171B, FAM174A, FAM174B, FAM174C, FAM178B, FAM181B, FAM184B, FAM185A, FAM187A, FAM193A, FAM193B, FAM194C, FAM199X, FAM204A, FAM209A, FAM20A, FAM20B, FAM216A, FAM217B,
FAM218A, FAM219A, FAM219B, FAM220A, FAM221A, FAM221B, FAM222A, FAM222B, FAM227A, FAM227B, FAM228A, FAM228B, FAM229B, FAM234A, FAM234B, FAM237A, FAM237B, FAM241A, FAM241B, FAM24B, FAM32A, FAM3A, FAM3B, FAM3C, FAM3D,
FAM43A, FAM43B, FAM47E, FAM50A, FAM50B, FAM53A, FAM53B, FAM53C, FAM76A, FAM76B, FAM78A, FAM78B, FAM81A, FAM81B, FAM86C1P, FAM89A, FAM89B, FAM8A1, FAM90A1, FAM91A1, FAM9B, FAM9C, FANCA, FANCB, FANCC,
FANCD2, FANCD2OS, FANCE, FANCG, FANCI, FANCL, FANCM, FANK1, FAR1, FAR2, FARP1, FARP2, FARS2, FARSB, FAS, FASN, FASTK, FASTKD1, FASTKD2, FASTKD3, FASTKD4, FASTKD5, FAT1, FAT2, FAT4,
FAU, FAXC, FAXDC2, FBF1, FBH1, FBL, FBLIM1, FBLL1, FBLN2, FBLN7, FBN1, FBP1, FBRS, FBRSL1, FBXL12, FBXL13, FBXL14, FBXL15, FBXL16, FBXL17, FBXL18, FBXL19, FBXL20, FBXL22, FBXL3,
FBXL4, FBXL5, FBXL7, FBXL8, FBXL9P, FBXO10, FBXO11, FBXO15, FBXO16, FBXO17, FBXO2, FBXO21, FBXO22, FBXO24, FBXO27, FBXO28, FBXO3, FBXO30, FBXO31, FBXO32, FBXO33, FBXO34, FBXO36, FBXO38, FBXO39,
FBXO4, FBXO41, FBXO42, FBXO43, FBXO44, FBXO45, FBXO46, FBXO48, FBXO5, FBXO6, FBXO7, FBXO8, FBXW11, FBXW2, FBXW4, FBXW5, FBXW7, FBXW8, FBXW9, FCER1G, FCF1, FCGR2A, FCGRT, FCHO1, FCHO2,
FCHSD1, FCHSD2, FCMR, FCN1, FCRL3, FCRL6, FCSK, FDFT1, FDPS, FDX1, FDX2, FDXR, FECH, FEM1A, FEM1B, FEM1C, FEN1, FER, FERMT1, FERMT3, FERRY3, FEV, FEZ1, FEZ2, FEZF1,
FFAR1, FFAR2, FFAR3, FFAR4, FGD1, FGD2, FGD3, FGD4, FGD5, FGD6, FGF1, FGF10, FGF11, FGF12, FGF16, FGF17, FGF18, FGF19, FGF2, FGF22, FGF23, FGF3, FGF4, FGF5, FGF7,
FGF8, FGF9, FGFR1, FGFR1OP2, FGFR2, FGFR3, FGFR4, FGFRL1, FGGY, FGL2, FGR, FH, FHAD1, FHDC1, FHIP1A, FHIP1B, FHIP2A, FHIP2B, FHIT, FHL2, FHL3, FHL5, FHOD1, FHOD3, FIBCD1,
FIBP, FICD, FIG4, FIGLA, FIGN, FIGNL2, FILIP1, FIMP1, FIP1L1, FIS1, FITM2, FIZ1, FJX1, FKBP10, FKBP14, FKBP15, FKBP1A, FKBP1B, FKBP1C, FKBP2, FKBP3, FKBP4, FKBP5, FKBP6, FKBP7,
FKBP8, FKBP9, FKRP, FKTN, FLACC1, FLAD1, FLCN, FLI1, FLII, FLNA, FLNB, FLNC, FLOT2, FLRT3, FLT1, FLT3, FLT3LG, FLT4, FLVCR1, FLVCR2, FLYWCH1, FLYWCH2, FMC1, FMN1, FMNL1,
FMNL2, FMO4, FMO5, FMOD, FMR1, FN3K, FN3KRP, FNBP1, FNBP1L, FNBP4, FNDC1, FNDC10, FNDC11, FNDC3A, FNDC3B, FNDC4, FNDC8, FNIP1, FNIP2, FNTB, FOLH1, FOLR3, FOS, FOSB, FOSL1,
FOSL2, FOXA1, FOXA2, FOXA3, FOXB1, FOXB2, FOXC1, FOXC2, FOXD1, FOXD2, FOXD3, FOXE1, FOXF1, FOXG1, FOXH1, FOXI1, FOXI2, FOXI3, FOXJ1, FOXJ2, FOXJ3, FOXK1, FOXK2, FOXL1, FOXL2,
FOXL2NB, FOXL3, FOXM1, FOXN2, FOXN3, FOXN4, FOXO1, FOXO3, FOXO4, FOXO6, FOXP1, FOXP2, FOXP4, FOXQ1, FOXR1, FOXRED1, FOXRED2, FOXS1, FPGT, FPR2, FPR3, FRA10AC1, FRAS1, FRAT1, FRAT2,
FREM2, FREM3, FREY1, FRK, FRMD1, FRMD3, FRMD4B, FRMD5, FRMD8, FRMPD1, FRMPD4, FRRS1, FRRS1L, FRS2, FRS3, FRY, FRYL, FRZB, FSAF1, FSBP, FSCN1, FSCN2, FSD1, FSD1L, FSD2,
FSHB, FSIP1, FSIP2, FST, FSTL1, FSTL4, FSTL5, FTCDNL1, FTH1, FTHL17, FTL, FTMT, FTSJ1, FTSJ3, FUBP1, FUBP3, FUCA1, FUCA2, FUNDC1, FUOM, FURIN, FUS, FUT3, FUT4, FUT6,
FUT7, FUT9, FUZ, FXR2, FXYD2, FXYD3, FXYD4, FXYD5, FXYD6, FXYD7, FYB1, FYB2, FYCO1, FYN, FYRD1, FYTTD1, FZD1, FZD10, FZD2, FZD3, FZD4, FZD5, FZD6, FZD7, FZD8,
FZD9, FZR1, G0S2, G2E3, G3BP1, G3BP2, G6PC3, G6PD, GAA, GAB1, GABARAP, GABARAPL1, GABARAPL2, GABBR2, GABPA, GABPB1, GABPB2, GABRA5, GABRA6, GABRB1, GABRB2, GABRE, GABRG1, GABRG3, GABRQ,
GABRR2, GAD2, GADD45A, GADD45B, GADD45G, GADD45GIP1, GADL1, GAK, GAL3ST1, GAL3ST4, GALC, GALE, GALK2, GALNS, GALNT1, GALNT10, GALNT11, GALNT12, GALNT13, GALNT17, GALNT18, GALNT3, GALNT4, GALNT6, GALNT7,
GALNT9, GALR1, GALR2, GALR3, GALT, GAMT, GAN, GANAB, GANC, GAPDH, GAPT, GAPVD1, GAR1, GAREM1, GAREM2, GARIN1B, GARIN2, GARIN5A, GARNL3, GARS1, GART, GAS1, GAS2, GAS2L1, GAS2L2,
GAS2L3, GAS6, GAS7, GASK1A, GAST, GATA3, GATA4, GATA5, GATA6, GATAD1, GATAD2A, GATAD2B, GATB, GATC, GATD1, GATD3B, GATM, GBA2, GBE1, GBF1, GBGT1, GBP2, GBP3, GBP4, GBP5,
GBX1, GBX2, GCA, GCAT, GCC1, GCC2, GCDH, GCFC2, GCGR, GCH1, GCHFR, GCKR, GCLM, GCM1, GCN1, GCNT1, GCNT2, GCSAM, GCSH, GDA, GDAP1, GDAP2, GDE1, GDF1, GDF10,
GDF11, GDF15, GDF2, GDF3, GDF5, GDF5-AS1, GDF6, GDF7, GDF9, GDI1, GDNF, GDPD1, GDPD5, GDPGP1, GEM, GEMIN2, GEMIN4, GEMIN5, GEMIN6, GEMIN7, GEMIN8, GEN1, GET1, GET3, GET4,
GFER, GFI1, GFM2, GFOD1, GFOD2, GFPT1, GFPT2, GFRA1, GFRA2, GFRA3, GFUS, GFY, GGA1, GGCT, GGCX, GGH, GGN, GGPS1, GGT7, GHDC, GHITM, GHR, GHRHR, GHRL, GHSR,
GID4, GID8, GIGYF1, GIGYF2, GIMAP1, GIMAP1-GIMAP5, GIMAP2, GIMAP4, GIMAP5, GIMAP6, GIMAP7, GIMAP8, GIMD1, GIN1, GINM1, GINS1, GINS4, GIPC1, GIPC2, GIPC3, GIPR, GIT1, GIT2, GJA3, GJA4,
GJB2, GJB3, GJB6, GJB7, GJC2, GJC3, GJD2, GJD3, GJE1, GK, GK2, GK5, GLA, GLB1, GLB1L, GLB1L2, GLB1L3, GLCCI1, GLCE, GLDC, GLDN, GLE1, GLG1, GLI1, GLI2,
GLI3, GLI4, GLIPR1, GLIPR1L1, GLIPR1L2, GLIPR2, GLIS1, GLMN, GLMP, GLO1, GLOD5, GLP1R, GLP2R, GLRA1, GLRA3, GLRB, GLRX, GLRX3, GLS, GLS2, GLT1D1, GLT6D1, GLT8D1, GLT8D2, GLTP,
GLUD1, GLUD2, GLUL, GLYATL1, GLYATL2, GLYATL3, GLYCTK, GLYR1, GM2A, GMCL1, GMDS, GMEB1, GMEB2, GMFB, GMFG, GMIP, GML, GMNN, GMPPA, GMPPB, GMPR, GMPR2, GMPS, GNA11, GNA12,
GNA13, GNA14, GNA15, GNAI2, GNAI3, GNAL, GNAO1, GNAQ, GNAS, GNAT1, GNAT2, GNAT3, GNAZ, GNB1, GNB1L, GNB2, GNB4, GNB5, GNG10, GNG11, GNG12, GNG13, GNG2, GNG3, GNG4,
GNG5, GNG7, GNGT2, GNL2, GNL3L, GNMT, GNPAT, GNPDA1, GNPDA2, GNPNAT1, GNPTAB, GNPTG, GNRH2, GNS, GOLGA2, GOLGA3, GOLGA4, GOLGA5, GOLGA7, GOLGA7B, GOLGA8A, GOLGB1, GOLIM4, GOLM1, GOLM2,
GOLPH3, GOLPH3L, GOLT1A, GOLT1B, GON4L, GOPC, GORAB, GORASP2, GOSR1, GOSR2, GOT1, GOT2, GP1BA, GP2, GP5, GP9, GPAA1, GPALPP1, GPAT3, GPATCH1, GPATCH11, GPATCH2, GPATCH2L, GPATCH3, GPATCH4,
GPATCH8, GPBAR1, GPBP1, GPBP1L1, GPC1, GPC2, GPC3, GPC4, GPC5, GPC6, GPCPD1, GPD1L, GPER1, GPHB5, GPHN, GPHRB, GPIHBP1, GPKOW, GPLD1, GPM6B, GPN2, GPN3, GPNMB, GPR101, GPR107,
GPR108, GPR12, GPR132, GPR135, GPR137, GPR137B, GPR137C, GPR139, GPR141, GPR143, GPR146, GPR148, GPR149, GPR150, GPR152, GPR153, GPR155, GPR156, GPR157, GPR158, GPR160, GPR162, GPR17, GPR171, GPR174,
GPR176, GPR180, GPR183, GPR19, GPR21, GPR25, GPR26, GPR27, GPR3, GPR33, GPR34, GPR35, GPR37, GPR37L1, GPR39, GPR4, GPR6, GPR62, GPR63, GPR65, GPR68, GPR75, GPR82, GPR83, GPR84,
GPR87, GPRC5B, GPRC5C, GPRIN1, GPRIN2, GPRIN3, GPS2, GPSM1, GPSM2, GPT, GPT2, GPX1, GPX2, GPX3, GPX4, GPX7, GPX8, GRAMD1A, GRAMD1B, GRAMD2A, GRAMD4, GRAP2, GRB10, GRB14, GRB2,
GRB7, GREB1, GREB1L, GREM2, GRHL1, GRHL2, GRHPR, GRIA1, GRID1, GRID2IP, GRIFIN, GRIK3, GRIK4, GRIK5, GRIN1, GRIN2A, GRIN2C, GRIN2D, GRIN3A, GRIN3B, GRINA, GRIP1, GRIP2, GRIPAP1, GRK2,
GRK3, GRK4, GRK5, GRK6, GRM2, GRM3, GRM4, GRM8, GRN, GRPEL1, GRPEL2, GRSF1, GRTP1, GRWD1, GRXCR2, GSAP, GSC, GSC2, GSDMA, GSDMB, GSDMC, GSE1, GSG1L, GSK3A, GSK3B,
GSKIP, GSN, GSPT1, GSPT2, GSR, GSS, GSTA4, GSTCD, GSTM1, GSTM2, GSTM4, GSTM5, GSTO2, GSTP1, GSTZ1, GSX1, GSX2, GTF2A1, GTF2A1L, GTF2A2, GTF2E1, GTF2E2, GTF2F1, GTF2F2, GTF2H1,
GTF2H3, GTF2H5, GTF2I, GTF2IRD1, GTF2IRD2B, GTF3A, GTF3C1, GTF3C2, GTF3C3, GTF3C4, GTF3C5, GTF3C6, GTPBP1, GTPBP10, GTPBP2, GTPBP3, GTPBP4, GTPBP8, GTSE1, GTSF1, GTSF1L, GUCA1A, GUCA2A, GUCD1, GUCY1A1,
GUCY1B1, GUCY2D, GUF1, GUK1, GULP1, GUSB, GVQW3, GXYLT1, GXYLT2, GYG1, GYG2, GYPC, GYS1, GYS2, GZF1, GZMA, GZMB, GZMK, GZMM, H1-0, H1-1, H1-10, H1-2, H1-3, H1-4,
H1-5, H2AC11, H2AC12, H2AC14, H2AC18, H2AC20, H2AC21, H2AC25, H2AC4, H2AC6, H2AC7, H2AJ, H2AX, H2AZ1, H2AZ2, H2BC11, H2BC12, H2BC13, H2BC15, H2BC17, H2BC21, H2BC26, H2BC3, H2BC4, H2BC5,
H2BC9, H3-3A, H3-4, H3C1, H4C1, H6PD, HAAO, HABP2, HABP4, HACD1, HACD2, HACD3, HACD4, HACE1, HACL1, HACL2, HADH, HADHA, HAGH, HAGHL, HAL, HAMP, HAND1, HAND2, HAP1,
HAPLN1, HAPLN3, HAPLN4, HAPSTR1, HARBI1, HARS1, HARS2, HAS2, HAS3, HASPIN, HAT1, HAUS1, HAUS2, HAUS3, HAUS4, HAUS5, HAUS6, HAUS7, HAUS8, HAVCR2, HAX1, HBD, HBEGF, HBP1, HBQ1,
HBS1L, HCAR1, HCCS, HCFC1, HCFC1R1, HCFC2, HCK, HCLS1, HCN1, HCN2, HCN4, HCRTR1, HCST, HDAC1, HDAC10, HDAC11, HDAC3, HDAC4, HDAC5, HDAC6, HDAC7, HDAC8, HDAC9, HDDC2, HDDC3,
HDGF, HDGFL1, HDGFL2, HDGFL3, HDHD2, HDHD3, HDIP1, HDX, HEATR1, HEATR3, HEATR5A, HEATR5B, HEATR6, HEBP1, HEBP2, HECA, HECTD1, HECTD3, HECTD4, HECW2, HEG1, HELB, HELQ, HELT, HELZ,
HELZ2, HEMK1, HEMK2, HENMT1, HEPACAM2, HEPH, HEPN1, HERC1, HERC3, HERC4, HERC5, HERC6, HERPUD1, HES1, HES2, HES3, HES4, HES6, HES7, HESX1, HEXA, HEXB, HEXIM1, HEXIM2, HEY1,
HEY2, HEYL, HFM1, HGD, HGF, HGFAC, HGH1, HGS, HGSNAT, HHEX, HHIP, HHIPL1, HHLA1, HIBADH, HIBCH, HIC1, HIF1A, HIF1AN, HIF3A, HIGD1A, HIGD1C, HIGD2A, HIGD2B, HIKESHI, HILPDA,
HINFP, HINT2, HINT3, HIP1, HIPK1, HIPK2, HIPK3, HIRA, HIRIP3, HIVEP1, HIVEP3, HJURP, HJV, HK1, HK2, HK3, HLCS, HLF, HLTF, HLX, HM13, HMBOX1, HMBS, HMCES, HMCN1,
HMCN2, HMG20A, HMG20B, HMGA1, HMGA2, HMGB1, HMGB2, HMGCL, HMGCLL1, HMGCR, HMGCS1, HMGN1, HMGN2, HMGN3, HMGN4, HMGN5, HMGXB4, HMHB1, HMMR, HMOX1, HMSD, HMX1, HMX2, HMX3, HNF1A,
HNF4A, HNF4G, HNMT, HNRNPA0, HNRNPA1, HNRNPA2B1, HNRNPA3, HNRNPAB, HNRNPC, HNRNPD, HNRNPDL, HNRNPF, HNRNPH2, HNRNPK, HNRNPL, HNRNPLL, HNRNPM, HNRNPR, HNRNPU, HNRNPUL1, HNRNPUL2, HNRNPUL2-BSCL2, HOATZ, HOGA1, HOMER1,
HOMER2, HOMER3, HOMEZ, HOOK1, HOOK2, HOOK3, HORMAD1, HORMAD2, HOXA1, HOXA11, HOXA13, HOXA2, HOXA4, HOXA5, HOXA6, HOXA9, HOXB13, HOXB3, HOXB4, HOXB5, HOXB6, HOXB7, HOXB9, HOXC10, HOXC12,
HOXC13, HOXC4, HOXC5, HOXC6, HOXC8, HOXC9, HOXD1, HOXD10, HOXD12, HOXD13, HOXD3, HOXD8, HOXD9, HP, HP1BP3, HPCAL1, HPCAL4, HPDL, HPF1, HPGD, HPGDS, HPN, HPRT1, HPS1, HPS3,
HPS4, HPS5, HPS6, HPSE, HR, HRCT1, HRH2, HRH3, HRH4, HRK, HRNR, HROB, HS1BP3, HS2ST1, HS3ST1, HS3ST2, HS3ST3A1, HS3ST3B1, HS3ST4, HS3ST5, HS6ST1, HS6ST3, HSBP1, HSBP1L1, HSCB,
HSD11B1, HSD11B1L, HSD11B2, HSD17B1, HSD17B10, HSD17B11, HSD17B12, HSD17B13, HSD17B14, HSD17B4, HSD17B6, HSD3B1, HSD3B7, HSDL1, HSDL2, HSF1, HSF2, HSF2BP, HSF4, HSF5, HSH2D, HSP90AA1, HSP90AB1, HSP90B1, HSPA12A,
HSPA12B, HSPA13, HSPA14, HSPA4, HSPA4L, HSPA5, HSPA6, HSPA9, HSPB1, HSPB2-C11orf52, HSPB6, HSPB9, HSPBAP1, HSPBP1, HSPD1, HSPE1, HSPE1-MOB4, HSPG2, HSPH1, HTATIP2, HTATSF1, HTD2, HTN3, HTR1A, HTR1B,
HTR1E, HTR2B, HTR3C, HTR5A, HTR6, HTR7, HTRA1, HTRA2, HTRA3, HTRA4, HTT, HUNK, HUS1, HUS1B, HUWE1, HYAL2, HYAL3, HYAL4, HYCC1, HYCC2, HYDIN, HYI, HYKK, HYOU1, IAH1,
IARS1, IARS2, IBA57, IBSP, IBTK, ICA1, ICA1L, ICAM1, ICAM2, ICAM3, ICAM4, ICAM5, ICE1, ICE2, ICMT, ICOS, ID1, ID2, ID4, IDE, IDH1, IDH2, IDH3A, IDH3B, IDH3G,
IDI1, IDNK, IDUA, IER2, IER3IP1, IER5, IER5L, IFFO1, IFFO2, IFI16, IFI30, IFI35, IFI44, IFI44L, IFI6, IFIH1, IFIT1, IFIT2, IFIT3, IFIT5, IFITM1, IFITM10, IFITM2, IFITM3, IFITM5,
IFNA2, IFNA6, IFNA8, IFNAR1, IFNAR2, IFNE, IFNGR1, IFNGR2, IFNL3, IFNL4, IFRD1, IFRD2, IFT122, IFT140, IFT172, IFT20, IFT22, IFT25, IFT27, IFT38, IFT46, IFT52, IFT54, IFT56, IFT57,
IFT70A, IFT70B, IFT74, IFT80, IFT81, IFT88, IFTAP, IGBP1, IGDCC3, IGDCC4, IGF1, IGF1R, IGF2BP1, IGF2BP2, IGF2BP3, IGF2R, IGFBP3, IGFBP4, IGFBP5, IGFBP7, IGFBPL1, IGFL1, IGFL3, IGFL4, IGFLR1,
IGHMBP2, IGKC, IGKJ5, IGKV1D-43, IGKV1OR2-108, IGKV2-30, IGKV2D-40, IGKV5-2, IGKV6D-41, IGLC1, IGLJ3, IGLJ5, IGLL1, IGLON5, IGLV1-47, IGLV11-55, IGLV3-10, IGLV3-16, IGLV3-19, IGLV3-21, IGLV3-22, IGLV3-25, IGLV3-9, IGLV4-69, IGLV6-57,
IGSF10, IGSF11, IGSF21, IGSF22, IGSF3, IGSF8, IGSF9, IGSF9B, IHH, IKBIP, IKBKB, IKBKE, IKBKG, IKZF1, IKZF2, IKZF3, IKZF4, IKZF5, IL10, IL10RA, IL10RB, IL12A, IL12B, IL12RB1, IL13,
IL13RA1, IL15, IL15RA, IL17B, IL17RA, IL17RB, IL17RC, IL17RD, IL17RE, IL18, IL18R1, IL18RAP, IL19, IL1B, IL1R1, IL1R2, IL1RAP, IL1RAPL2, IL2, IL20, IL20RA, IL20RB, IL21R, IL22RA1, IL22RA2,
IL23A, IL24, IL27, IL27RA, IL2RA, IL2RB, IL2RG, IL33, IL33R, IL40, IL4I1, IL4R, IL5, IL5RA, IL6R, IL6ST, IL7, IL7R, IL9, ILDR1, ILDR2, ILF2, ILF3, ILK, ILKAP,
ILRUN, IMMP1L, IMMP2L, IMMT, IMP4, IMPA2, IMPACT, IMPDH1, IMPDH2, INA, INAFM1, INAFM2, INAVA, INCA1, INCENP, INF2, ING1, ING2, ING3, ING4, ING5, INHBB, INIP, INKA1, INKA2,
INO80, INO80B, INO80B-WBP1, INO80C, INO80D, INO80E, INPP1, INPP4A, INPP4B, INPP5A, INPP5B, INPP5E, INPP5F, INPP5J, INPP5K, INPPL1, INSIG1, INSIG2, INSL3, INSL6, INSM1, INSM2, INSR, INSRR, INSYN1,
INSYN2A, INTS1, INTS10, INTS11, INTS12, INTS13, INTS14, INTS15, INTS2, INTS4, INTS5, INTS6, INTS6L, INTS7, INTS8, INTS9, INTU, INVS, IP6K1, IP6K2, IPCEF1, IPMK, IPO11, IPO13, IPO4,
IPO7, IPO8, IPO9, IPPK, IQCB1, IQCC, IQCE, IQCF2, IQCF3, IQCH, IQCK, IQCN, IQGAP1, IQGAP2, IQGAP3, IQSEC1, IQSEC2, IQUB, IRAK1, IRAK1BP1, IRAK2, IRAK3, IRAK4, IRF1, IRF2,
IRF2BP1, IRF2BP2, IRF2BPL, IRF3, IRF4, IRF6, IRF8, IRF9, IRGM, IRGQ, IRS1, IRS2, IRS4, IRX1, IRX2, IRX2-DT, IRX3, IRX4, IRX5, IRX6, ISCA2, ISCU, ISG15, ISG20, ISG20L2,
ISL1, ISL2, ISLR2, ISM1, ISM2, ISOC1, ISOC2, IST1, ISX, ISY1, ISYNA1, ITCH, ITFG2, ITGA1, ITGA11, ITGA2, ITGA2B, ITGA3, ITGA4, ITGA5, ITGA6, ITGA7, ITGA9, ITGAE, ITGAL,
ITGAM, ITGAV, ITGAX, ITGB1, ITGB1BP1, ITGB2, ITGB3, ITGB3BP, ITGB4, ITGB5, ITGB7, ITGB8, ITGBL1, ITIH3, ITIH4, ITK, ITLN1, ITM2A, ITM2B, ITPKA, ITPKB, ITPKC, ITPR1, ITPR2, ITPR3,
ITPRID2, ITPRIP, ITPRIPL1, ITPRIPL2, ITSN1, ITSN2, IVD, IVL, IVNS1ABP, IWS1, IZUMO1, IZUMO1R, IZUMO2, IZUMO4, JADE1, JADE2, JADE3, JAG1, JAG2, JAGN1, JAK1, JAK2, JAK3, JAKMIP1, JAKMIP2,
JAKMIP3, JAM2, JAM3, JAML, JARID2, JDP2, JKAMP, JMJD1C, JMJD4, JMJD6, JMJD7, JMJD8, JMY, JOSD1, JOSD2, JPH1, JPH2, JPH4, JPT2, JRK, JRKL, JSRP1, JTB, JUN, JUNB,
JUND, JUP, KANK1, KANK2, KANK3, KANK4, KANSL1L, KANSL2, KANTR, KARS1, KASH5, KAT14, KAT2A, KAT2B, KAT5, KAT6A, KAT6B, KAT7, KATNA1, KATNAL1, KATNAL2, KATNB1, KATNBL1, KATNIP, KAZALD1,
KAZN, KBTBD12, KBTBD13, KBTBD2, KBTBD3, KBTBD4, KBTBD6, KBTBD7, KBTBD8, KCMF1, KCNA1, KCNA2, KCNA3, KCNA4, KCNA5, KCNA6, KCNA7, KCNAB1, KCNAB2, KCNAB3, KCNB1, KCNB2, KCNC1, KCNC3, KCNC4,
KCND1, KCND2, KCND3, KCNE1, KCNE2, KCNE3, KCNE5, KCNF1, KCNG1, KCNG2, KCNG3, KCNG4, KCNH1, KCNH2, KCNH3, KCNH4, KCNH6, KCNH7, KCNH8, KCNIP1, KCNIP2, KCNIP4, KCNJ1, KCNJ10, KCNJ11,
KCNJ14, KCNJ3, KCNJ4, KCNJ5, KCNK1, KCNK12, KCNK13, KCNK15, KCNK17, KCNK18, KCNK2, KCNK3, KCNK4, KCNK5, KCNK6, KCNK9, KCNMA1, KCNMB3, KCNMB4, KCNN1, KCNN2, KCNN3, KCNN4, KCNQ1, KCNQ2,
KCNQ3, KCNQ4, KCNQ5, KCNS1, KCNS2, KCNS3, KCNT1, KCNU1, KCNV1, KCP, KCTD1, KCTD10, KCTD11, KCTD12, KCTD14, KCTD15, KCTD16, KCTD17, KCTD19, KCTD2, KCTD20, KCTD21, KCTD3, KCTD4, KCTD5,
KCTD6, KCTD7, KCTD8, KCTD9, KDELR1, KDELR2, KDELR3, KDF1, KDM1A, KDM1B, KDM2A, KDM2B, KDM3B, KDM4A, KDM4B, KDM4D, KDM5A, KDM5B, KDM5C, KDM5D, KDM6A, KDM6B, KDM7A, KDM8, KDR,
KDSR, KEAP1, KHDC1, KHDC3L, KHDC4, KHDRBS1, KHDRBS2, KHDRBS3, KHK, KHNYN, KHSRP, KIAA0040, KIAA0232, KIAA0319, KIAA0319L, KIAA0408, KIAA0513, KIAA0586, KIAA0753, KIAA0825, KIAA0930, KIAA1143, KIAA1191, KIAA1210, KIAA1217,
KIAA1328, KIAA1549, KIAA1549L, KIAA1586, KIAA1614, KIAA1671, KIAA1755, KIAA1958, KIAA2013, KICS2, KIDINS220, KIF11, KIF12, KIF13A, KIF13B, KIF14, KIF15, KIF16B, KIF17, KIF18A, KIF18B, KIF19, KIF1A, KIF1B, KIF1C,
KIF20A, KIF20B, KIF21A, KIF21B, KIF22, KIF23, KIF24, KIF26A, KIF26B, KIF27, KIF2A, KIF2B, KIF2C, KIF3A, KIF3B, KIF3C, KIF4A, KIF4B, KIF5A, KIF5B, KIF5C, KIF6, KIF7, KIFAP3, KIFBP,
KIFC2, KIFC3, KIN, KIRREL1, KIRREL3, KISS1R, KIT, KITLG, KIZ, KL, KLC1, KLC2, KLF10, KLF14, KLF15, KLF16, KLF2, KLF3, KLF4, KLF6, KLF8, KLHDC1, KLHDC10, KLHDC2, KLHDC3,
KLHDC4, KLHDC7A, KLHDC7B, KLHDC8B, KLHDC9, KLHL10, KLHL11, KLHL13, KLHL17, KLHL18, KLHL2, KLHL20, KLHL21, KLHL22, KLHL23, KLHL24, KLHL25, KLHL26, KLHL27, KLHL29, KLHL3, KLHL32, KLHL34, KLHL35, KLHL36,
KLHL41, KLHL42, KLHL5, KLHL6, KLHL7, KLHL8, KLHL9, KLK10, KLK13, KLK15, KLK2, KLK6, KLK7, KLK8, KLLN, KLRC1, KLRC4, KLRC4-KLRK1, KLRF2, KLRG1, KLRG2, KLRK1, KMO, KMT2A, KMT2B,
KMT2C, KMT2D, KMT2E, KMT5A, KMT5B, KMT5C, KNDC1, KNL1, KNOP1, KNSTRN, KNTC1, KPNA1, KPNA2, KPNA3, KPNA4, KPNA5, KPNA6, KPNB1, KPRP, KPTN, KRABD2, KRABD3, KRABD5, KRAS, KRCC1,
KREMEN1, KREMEN2, KRI1, KRIT1, KRR1, KRT1, KRT10-AS1, KRT15, KRT17, KRT18, KRT19, KRT222, KRT32, KRT38, KRT4, KRT6B, KRT7, KRT72, KRT77, KRT79, KRT8, KRT80, KRT81, KRT82, KRTAP10-1,
KRTAP10-11, KRTAP10-3, KRTAP10-4, KRTAP10-5, KRTAP10-6, KRTAP10-7, KRTAP12-1, KRTAP12-2, KRTAP12-3, KRTAP13-2, KRTAP13-3, KRTAP19-1, KRTAP19-3, KRTAP19-7, KRTAP22-2, KRTAP23-1, KRTAP24-1, KRTAP27-1, KRTAP4-1, KRTAP4-3, KRTAP5-10, KRTCAP2, KRTCAP3, KRTDAP, KSR1,
KSR2, KTI12, KTN1, KXD1, KY, KYAT1, KYAT3, L1CAM, L2HGDH, L3HYPDH, L3MBTL1, L3MBTL2, LACC1, LACTB, LACTB2, LAG3, LAGE3, LALBA, LAMA1, LAMA2, LAMA3, LAMA5, LAMB1, LAMB2, LAMB3,
LAMB4, LAMC1, LAMC2, LAMC3, LAMP1, LAMP2, LAMP3, LAMTOR1, LAMTOR2, LAMTOR3, LAMTOR4, LAMTOR5, LANCL1, LANCL2, LANCL3, LAP3, LAPTM4A, LAPTM4B, LAPTM5, LARGE1, LARGE2, LARP1B, LARP4B, LARP6, LARP7,
LARS1, LARS2, LAS1L, LASP1, LAT, LAT2, LATS1, LATS2, LAX1, LBH, LBHD1, LBHD2, LBR, LBX1, LBX2, LCA5, LCA5L, LCE1D, LCE3A, LCE4A, LCK, LCLAT1, LCMT1, LCMT2, LCN15,
LCN6, LCN8, LCOR, LCORL, LCP1, LCP2, LDAF1, LDAH, LDB1, LDB2, LDHA, LDHAL6A, LDHC, LDLR, LDLRAD3, LDLRAD4, LDLRAP1, LDOC1, LEF1, LEFTY1, LEMD1, LEMD2, LEMD3, LENEP, LEO1,
LEP, LEPR, LEPROT, LEPROTL1, LETM1, LETM2, LETMD1, LFNG, LGALS1, LGALS12, LGALS3, LGALS3BP, LGALS8, LGALS9, LGALSL, LGI2, LGI3, LGI4, LGMN, LGR4, LGR5, LGR6, LHB, LHCGR, LHFPL1,
LHFPL2, LHFPL3, LHFPL4, LHFPL5, LHPP, LHX2, LHX3, LHX4, LHX5, LHX9, LIAS, LIAT1, LIF, LIG1, LIG3, LIG4, LIM2, LIMA1, LIMCH1, LIMD1, LIMD2, LIMK1, LIMK2, LIMS1, LIMS2,
LIN28A, LIN37, LIN52, LIN54, LIN7A, LIN7B, LIN7C, LIN9, LINC02694, LINC02898, LINC02961, LINC03040, LINGO1, LIPA, LIPC, LIPG, LIPH, LIPN, LIPT1, LIPT2, LITAFD, LIX1, LIX1L, LKAAEAR1, LLGL1,
LLGL2, LLPH, LMAN2, LMAN2L, LMBR1, LMBR1L, LMBRD1, LMBRD2, LMCD1, LMF1, LMF2, LMLN, LMNA, LMNB1, LMNB2, LMNTD1, LMO1, LMO2, LMO4, LMOD3, LMTK1, LMTK2, LMTK3, LMX1A, LMX1B,
LNP1, LNPEP, LNX1, LNX2, LOC101059915, LOC102723971, LOC102724159, LOC112694756, LOC114841037, LOC440313, LOC645967, LOC730098, LONP1, LONP2, LONRF1, LONRF2, LORICRIN, LOX, LOXHD1, LOXL1, LOXL2, LOXL4, LPAR1, LPAR2, LPAR3,
LPAR5, LPAR6, LPCAT1, LPCAT2, LPCAT3, LPCAT4, LPGAT1, LPIN1, LPIN2, LPIN3, LPP, LPXN, LRAT, LRATD1, LRATD2, LRBA, LRCH1, LRCH3, LRCH4, LRCOL1, LRFN2, LRFN4, LRFN5, LRG1, LRGUK,
LRIF1, LRIG1, LRIG2, LRIG3, LRIT3, LRMDA, LRP1, LRP10, LRP11, LRP12, LRP2, LRP2BP, LRP3, LRP4, LRP5, LRP5L, LRP6, LRP8, LRPAP1, LRPPRC, LRR1, LRRC1, LRRC10B, LRRC14, LRRC14B,
LRRC15, LRRC20, LRRC23, LRRC24, LRRC25, LRRC26, LRRC27, LRRC28, LRRC3, LRRC31, LRRC32, LRRC34, LRRC36, LRRC37A3, LRRC37B, LRRC38, LRRC3B, LRRC3C, LRRC4, LRRC40, LRRC41, LRRC42, LRRC43, LRRC45, LRRC46,
LRRC47, LRRC4B, LRRC4C, LRRC55, LRRC57, LRRC58, LRRC59, LRRC63, LRRC69, LRRC7, LRRC70, LRRC71, LRRC73, LRRC74B, LRRC75A, LRRC75B, LRRC8A, LRRC8B, LRRC8C, LRRC8D, LRRC8E, LRRC9, LRRCC1, LRRFIP1, LRRIQ1,
LRRIQ3, LRRIQ4, LRRK1, LRRK2, LRRN1, LRRN2, LRRN3, LRRTM2, LRSAM1, LRTM1, LRTM2, LRTOMT, LRWD1, LSG1, LSM1, LSM10, LSM11, LSM14B, LSM3, LSM4, LSM5, LSM6, LSM7, LSM8, LSP1,
LSR, LSS, LTA4H, LTAP1, LTB4R, LTBP1, LTBP2, LTBP3, LTBP4, LTBR, LTC4S, LTK, LTN1, LTO1, LTV1, LUC7L, LUC7L2, LUC7L3, LUM, LURAP1, LURAP1L, LUZP1, LUZP2, LVRN, LXN,
LY6D, LY6K, LY75, LY86, LY9, LY96, LYAR, LYG2, LYL1, LYN, LYNX1, LYPD2, LYPD3, LYPD4, LYPD5, LYPD8, LYPLA1, LYPLA2, LYPLAL1, LYRM1, LYRM2, LYRM4, LYRM7, LYSMD1, LYSMD2,
LYSMD3, LYSMD4, LYVE1, LYZ, LZIC, LZTFL1, LZTR1, LZTS1, LZTS2, LZTS3, M1AP, M6PR, MAB21L1, MAB21L2, MAB21L3, MAB21L4, MACF1, MACIR, MACO1, MACROD1, MACROD2, MACROH2A1, MACROH2A2, MAD2L1, MAD2L1BP,
MAD2L2, MADCAM1, MADD, MAEA, MAEL, MAF, MAF1, MAFA, MAFB, MAFG, MAFK, MAGEA1, MAGEB2, MAGED1, MAGED2, MAGEF1, MAGEH1, MAGEL2, MAGI1, MAGI2, MAGI3, MAGOH, MAGOHB, MAGT1, MAIP1,
MAJIN, MAK, MAK16, MAL, MALT1, MAMDC4, MAML1, MAML2, MAML3, MAMSTR, MAN1A1, MAN1A2, MAN1B1, MAN1C1, MAN2A1, MAN2A2, MAN2B1, MAN2B2, MAN2C1, MANBA, MANBAL, MANEA, MANEAL, MANF, MANSC1,
MANSC4, MAOA, MAOB, MAP1A, MAP1B, MAP1LC3B, MAP1LC3B2, MAP1S, MAP2, MAP2K1, MAP2K2, MAP2K3, MAP2K4, MAP2K5, MAP2K6, MAP2K7, MAP3K1, MAP3K10, MAP3K11, MAP3K12, MAP3K13, MAP3K15, MAP3K19, MAP3K2, MAP3K21,
MAP3K3, MAP3K4, MAP3K5, MAP3K6, MAP3K7, MAP3K7CL, MAP3K8, MAP3K9, MAP4, MAP4K1, MAP4K2, MAP4K3, MAP4K4, MAP4K5, MAP6D1, MAP7, MAP7D2, MAP9, MAPDA, MAPK1, MAPK10, MAPK11, MAPK12, MAPK13, MAPK14,
MAPK1IP1L, MAPK3, MAPK6, MAPK7, MAPK8, MAPK8IP1, MAPK8IP2, MAPK8IP3, MAPK9, MAPKAP1, MAPKAPK2, MAPKAPK5, MAPKBP1, MAPRE1, MAPRE2, MAPRE3, MARCHF1, MARCHF10, MARCHF2, MARCHF3, MARCHF4, MARCHF5, MARCHF6, MARCHF7, MARCHF8,
MARCHF9, MARCKS, MARCKSL1, MARCO, MARK1, MARK2, MARK3, MARK4, MARS1, MARS2, MARVELD1, MARVELD3, MASP2, MAST1, MAST2, MAST3, MAST4, MASTL, MAT1A, MAT2A, MAT2B, MATCAP1, MATCAP2, MATK, MATN2,
MATN3, MATR3, MAU2, MAVS, MAX, MAZ, MB21D2, MBD1, MBD2, MBD3, MBD3L1, MBD4, MBD5, MBD6, MBIP, MBLAC1, MBLAC2, MBNL1, MBNL3, MBOAT1, MBOAT2, MBOAT4, MBP, MBTD1, MBTPS1,
MBTPS2, MC1R, MC5R, MCAM, MCAT, MCC, MCCC1, MCEE, MCEMP1, MCF2L, MCF2L2, MCFD2, MCIDAS, MCL1, MCM10, MCM2, MCM3, MCM3AP, MCM4, MCM5, MCM6, MCM7, MCM8, MCM9, MCMBP,
MCMDC2, MCOLN1, MCOLN2, MCOLN3, MCPH1, MCRIP1, MCRIP2, MCRS1, MCTP1, MCTP2, MCU, MCUB, MCUR1, MDFI, MDFIC, MDGA1, MDGA2, MDH1, MDH1B, MDH2, MDK, MDM2, MDM4, MDN1, MDP1,
MDS2, ME1, ME2, ME3, MEAF6, MEAK7, MECOM, MECP2, MECR, MED1, MED10, MED11, MED12, MED12L, MED13, MED13L, MED14, MED15, MED16, MED17, MED18, MED19, MED20, MED21, MED22,
MED23, MED24, MED25, MED26, MED27, MED28, MED29, MED30, MED31, MED4, MED6, MED8, MED9, MEDAG, MEF2A, MEF2B, MEF2D, MEFV, MEGF10, MEGF6, MEGF8, MEGF9, MEI1, MEIG1, MEIOC,
MEIOSIN, MEIS1, MEIS2, MEIS3, MELK, MELTF, MEMO1, MEOX1, MEOX2, MEPCE, MERTK, MESD, MESP1, MESP2, MEST, MET, METAP1, METAP2, METRN, METTL1, METTL13, METTL14, METTL15, METTL16, METTL17,
METTL18, METTL21A, METTL22, METTL23, METTL24, METTL25, METTL25B, METTL26, METTL27, METTL2A, METTL2B, METTL3, METTL4, METTL5, METTL6, METTL8, MEX3A, MEX3B, MEX3C, MEX3D, MFAP1, MFAP3, MFAP4, MFF, MFGE8,
MFHAS1, MFN1, MFN2, MFNG, MFRP, MFSD1, MFSD11, MFSD12, MFSD2A, MFSD2B, MFSD6, MFSD6L, MFSD8, MGA, MGARP, MGAT1, MGAT2, MGAT3, MGAT4A, MGAT4B, MGAT4D, MGAT5, MGAT5B, MGLL, MGME1,
MGMT, MGP, MGRN1, MGST2, MGST3, MIA2, MIA3, MIB1, MIB2, MICAL3, MICALL1, MICALL2, MICOS10, MICOS10-NBL1, MICOS13, MICU1, MICU2, MICU3, MID1, MID1IP1, MIDEAS, MIDN, MIEF2, MIEN1, MIER1,
MIER2, MIF4GD, MIGA1, MIGA2, MIIP, MILR1, MIMS1, MIMS2, MINAR1, MINAR2, MINDY1, MINDY2, MINDY3, MINDY4, MINDY4B, MINK1, MINPP1, MIOS, MIOX, MIP, MIPEP, MIPOL1, MIR1915HG, MIR9-1HG, MIS12,
MIS18A, MIS18BP1, MISFA, MISO1, MISP, MISP3, MITD1, MITF, MIX23, MIXL1, MKI67, MKKS, MKLN1, MKNK1, MKNK2, MKRN1, MKRN2, MKRN3, MKS1, MKX, MLC1, MLEC, MLF1, MLH1, MLH3,
MLKL, MLLT1, MLLT11, MLLT3, MLNR, MLX, MLXIP, MLXIPL, MLYCD, MMAB, MMACHC, MMADHC, MMD, MMGT1, MMP1, MMP10, MMP12, MMP14, MMP15, MMP16, MMP17, MMP23B, MMP24, MMP24OS, MMP25,
MMP26, MMP7, MMP9, MMRN1, MMRN2, MMS19, MMS22L, MMUT, MN1, MNAT1, MND1, MNMIP1, MNS1, MNT, MNX1, MOB1A, MOB1B, MOB2, MOB3A, MOB3B, MOB3C, MOB4, MOBP, MOCOS, MOCS1,
MOCS3, MOGAT1, MOGAT3, MOGS, MOK, MON1A, MON1B, MON2, MORC1, MORC2, MORC3, MORC4, MORF4L1, MORF4L2, MORN1, MORN2, MORN3, MORN4, MORN5, MOS, MOSMO, MOSPD1, MOSPD2, MOSPD3, MOV10L1,
MOXD1, MPC1, MPC1L, MPC2, MPDU1, MPDZ, MPG, MPHOSPH10, MPHOSPH6, MPHOSPH8, MPHOSPH9, MPI, MPL, MPLKIP, MPND, MPO, MPP2, MPP3, MPP4, MPP7, MPPE1, MPPED2, MPRIP, MPST, MPV17L2
